# lung

Organism: Homo sapiens
Source: Harmonizome dataset HPA Tissue Gene Expression Profiles
Set type: tissue
Association: gene-tissue associations by differential expression of gene across tissues
Measurement: gene expression by RNA-seq

One of the usually paired compound saccular thoracic organs that constitute the basic respiratory organ of air-breathing vertebrates. (BRENDA Tissue and Enzyme Source Ontology, BTO_0000763)

High expression (902):
NAPSA, AGER, SFTPD, SFTPB, SFTPA2, RTKN2, CACNA2D2, SFTPA1, ABCA3, PRX, KHDC3L, GANC, ATP11A, GGTLC1, LRRK2, RS1, DRAM1, SYT15, ST8SIA6, LRRN4, CYP2F1, MS4A15, SFTPC, SCGB3A2, NPC2,
TM4SF19, ROS1, HTR3C, SLC39A8, NCKAP5, TMEM100, EMP2, SUSD2, SNX25, LIMD1, VEGFD, SLC22A31, UPK3B, XAGE1B, LPCAT1, RSPO4, LRRC36, NANOG, GRK5, UNC13B, MTRR, USP44, ARHGEF10, DCSTAMP, ELAPOR2,
CSF2, ANOS1, SH2D4B, LAMP3, MSR1, S100A3, ITGA10, OVCH1, C1orf198, TBC1D2, ULBP1, INMT, TMEM63B, SLFNL1, MACF1, MATN3, DISP1, CLEC14A, SHROOM4, HMCN1, TDRD10, ITGA3, CD55, SLC34A2, EFCC1,
ICAM1, DCC, RAMP3, NINJ2, SYNDIG1L, RAMP2, WWC3, ARRB1, WWC2, NKD2, CYP4B1, RGCC, CXCL16, SFTA3, RASGRF1, FCN3, EDN1, ARHGEF26, A2M, IFT57, SCGB1A1, SLCO2A1, NKX2-1, CALCRL, PTGIR,
WIF1, COL6A6, DKK2, RIN2, ARAP3, SYCP3, ADARB1, GPRC5A, HLA-DRB1, SMURF2, ADGRF5, LINC03040, DLC1, SMAD6, THSD1, SLC46A2, TEX14, SMAD7, OSCAR, CPAMD8, MARCO, LINC02898, RNF145, ACP5, DOCK4,
RHOBTB2, ANKRD29, CTSH, NOTCH4, MBIP, PTPRB, INMT-MINDY4, THBD, KRT27, PLXNA1, UBTD1, SNX30, TBX4, CASKIN2, HLA-C, HPCAL1, EPAS1, SFTA2, CD47, TSPAN13, HACD4, PNPLA6, PALD1, SPTBN1, CASS4,
ICAM4, RBMS2, EFNB2, KHDC1L, GDF10, CRTAC1, GBP4, ARHGEF2, PXMP4, TRIM71, TBX2, COL13A1, S100A4, NDNF, PLEKHH2, NEDD9, NUTM2E, ACOXL, SLC27A3, LMO7DN, PKN3, PRKCE, SHE, LTA4H, VEPH1,
KCNK17, NOD1, HLA-DRB5, RBMXL2, MRPL14, ESYT3, CADM1, ADAMTS8, SCGB3A1, ZMYND15, ADRB2, ACVRL1, DOCK6, TMEM255B, MCEMP1, KCNS3, NMUR2, ARHGEF15, ALPL, CAPN2, CHIA, LMO7, CLDN18, CRIP1, CAV1,
C4BPA, FREM3, ZDHHC11, MICA, C11orf16, TEK, AQP4, OLR1, CHIT1, BMPR2, FMO2, SEC14L6, SLC6A4, LTBP2, ZNF597, TNFSF10, ICAM5, CPNE2, TNFAIP1, CFAP206, MYO1B, DNAH12, KANK3, CFAP100, GKN2,
VWA3A, CX3CL1, HLA-E, CLDN5, SPAG6, GRIA1, DLEC1, CFAP157, DCDC2B, RSPH10B, ZMYND10, CCDC17, RSPH10B2, CFAP161, LRRC46, KCNRG, RSPH4A, SAXO4, RSPH9, CNGA4, TEKT1, ANKRD66, DRC12, DNAI2, EFCAB10,
C6orf118, TTC29, SAXO2, ATP10A, SYCP2L, CFAP45, CATSPER1, ODAD1, DNAI1, CDHR4, WDR38, C7orf57, STOML3, APOBEC4, C1orf167, CFAP43, CAV2, DRC5, ECT2L, PCSK9, RAB40AL, ANKUB1, TEKT2, SPSB2, TRPC6,
TREM1, CCDC190, HOATZ, DNAAF8, TAGLN2, MPP3, LRRC71, GSAP, NAA60, CTSD, BCL6B, CPB2, MMP13, CCDC180, ALDH3B1, DNAAF1, ATOH8, SH2D3C, LRRC18, MAK, SNTN, TTLL9, CCDC78, CFAP184, C22orf15,
SPRING1, VKORC1L1, LRRFIP1, GALNT18, RETN, SPRYD7, EGLN2, C1orf87, MAP3K19, ANXA3, LRRC10B, CFAP276, CFAP52, ZBBX, DLL4, FOXJ1, SCARF1, C20orf202, SLC68A1, GRAMD2A, CDH5, CFAP144, TM4SF1, NRGN, TMEM190,
ZNF474, MAPK15, ROPN1L, TNFSF12, DYDC2, TPSD1, SCAI, CIBAR2, DPYSL2, DRC1, ARMC3, NUTM2B, HLA-DQB1, GAS2L2, MYO1C, ZDHHC11B, NANOS3, CDHR3, ZNF792, WSB1, TREM2, C5, HEY1, PTPN12, C16orf89,
CFAP65, PPP4R1, MYO1H, NXF2B, ZNF608, CFAP47, IFIT3, FGD5, TNFSF13, MPPE1, C1orf141, COL4A3, CFAP77, GPIHBP1, SEC14L4, SYDE2, FHAD1, KITLG, FOLR1, CFAP90, NEK5, LRRC23, ROBO2, VMO1, ADGB,
DAW1, C10orf67, CYP4Z1, PZP, KHDRBS2, INO80, TGFBR2, ANKRD20A3P, PIGA, CFAP53, RALA, INPP5K, SPOCK2, RAB43, CD93, MAGI3, LBH, NXF2, MSLN, NME9, ALOX15, TAOK2, PRG4, CD300C, TSPAN19,
ESAM, TMEM74B, NPFF, RBM44, FAM184A, HAS3, PCDH17, APLN, ROBO4, SOST, COX4I2, MRC1, TRPV2, EGFL7, ZNFX1, VWF, ERICH2, SPAG8, ITGBL1, LHX9, USHBP1, GPC3, APOL4, SECISBP2L, UXS1,
RASIP1, DNAH2, HHIP, ZNF683, PDLIM2, LDLRAD1, PDGFB, CFAP126, NPNT, PRR29, FLT4, PPP2R5A, CXCL2, PLXND1, EGFL6, ARHGAP31, FGF18, TBC1D26, C2, TRIML2, CCM2L, APLP2, SLC6A14, SLC9A5, SOSTDC1,
BRI3, ANKRD1, SLC4A5, CDKL2, RAB11FIP1, TPPP3, MICAL2, SDR42E2, BTNL9, CAPS, LINC02875, EPB41L5, SAMD14, SCN1A, ALCAM, CLN3, LRGUK, EDNRB, CFAP74, FRY, RIPOR1, GPM6A, PCDH12, DENND3, GYPE,
PALM2AKAP2, LGI3, AGTR2, AKAP14, ARHGAP29, EXOC3L1, NOVA2, ADGRL2, SLIT2, CTDSP2, SLC11A1, CIMIP5, FKSG48, PITPNM2, FAT3, RANBP17, CFAP57, SRGAP1, CD101, TKTL1, DYNLT4, MVB12B, CX3CR1, SCN7A, HIGD1B,
ZNF22-AS1, ENTREP1, GIMAP8, OR5K2, LHFPL3, DTHD1, PLAC9, HS3ST2, BFSP1, KIAA0408, LIMCH1, NIBAN2, MFAP4, GPR17, PIEZO2, DNAJB13, CEACAM8, STING1, AARD, PCDHA12, CLEC3B, FLACC1, OPN3, CNTN6, OTUD1,
ANKRD20A2P, VWA3B, CAPSL, HPS5, LRP2BP, IFIT5, SDC4, ZNF560, TMEM140, SPNS1, C1QTNF5, S100A6, FAM162B, SOX7, TTLL10, HEG1, IL12A, CSF3, TBC1D3C, HSPA12B, AGRP, DRC7, RARA, ATP13A4, MTCL3,
C10orf95, PEBP4, PP2D1, RASSF9, NDST1, SLCO4C1, ARMC2, STARD9, MACROD2, GRIN3B, DNAH5, KLRF1, TIE1, RRAS, EPPIN, ITGB6, DAPK1, SHISA2, PPP1R42, FAM216B, BMP6, CENATAC, SPRY4, GGTLC3, ARGLU1,
HLA-DQA1, CFAP73, PTPRQ, SLC26A5, TEKT4, CCL18, TMEM125, CRIP2, TTC16, PILRA, CABCOCO1, FZD2, SPMIP6, ERG, ZNF385B, GRN, DYNLRB2, KASH5, PGS1, MEGF6, STAC, TMOD3, CFAP210, FHOD1, LRRC32,
ANGPT1, FCRL6, KIR2DL3, DRC3, HYAL2, NMUR1, RSPH1, ALPP, IQCN, NCR1, FAM110D, KIR2DL1, COL6A5, CXCL17, ENKUR, TNS3, HIP1, ITGA8, ALS2CL, KLK5, FUT1, ODF2L, AGAP3, ACE, TUBB1,
ZSWIM4, RADIL, LDLR, HLX, ADAM17, PTPN21, CFAP96, TCP11X2, GZMH, RAB14, CACNG4, ADCY4, ST7, GAA, VIPR1, RNH1, CLEC6A, GJA5, RIBC1, AGBL1, MUC21, MMP24, FGG, DNAH10, FCGR3A,
EHD2, TMEM130, GPR146, RFX2, JCAD, ZIC2, ALOX15B, IRX2, N4BP1, STX2, TMEM204, PGC, CDC50A, STMND1, FIGLA, ZNF573, SLC16A5, ALPG, EVA1A, CC2D1B, DNAH9, DNASE2B, NKD1, CCDC33, SLC15A3,
RNF182, LRRC43, CLEC1A, MAP1LC3C, TLE6, DNAH6, DLX4, CACNA1F, MSN, ZDHHC7, DRC10, HOXA2, CFAP95, ATP2C1, F8, NME8, QRICH2, PCDH15, C3orf36, RND1, WDR93, MYCBPAP, GAS8-AS1, RAPGEF5, PLA2G3,
IL3RA, SLC49A3, CST6, FGFBP2, RAB40A, MAP3K11, RMDN3, WFS1, EFCAB12, FBN3, S1PR1, TOGARAM2, TMEM213, IFI30, LAMA5, ADCY8, EDEM2, IRX5, SLC4A2, NXF3, TCP11X1, ETV5, EFNA1, SEMA5A, CRIPAK,
PRMT8, TANC1, TFPI, DRC2, CIMAP1B, SH2D1B, SLC15A2, STX11, APOL3, DESI2, DNAAF3, HSD17B6, GPSM1, CFAP58, GJB7, PPBP, FAM167A, BDNF, SH3GL3, CFAP263, CCNJL, IFNL1, KLRG2, LIN28B, SLCO3A1,
MYH10, ANO2, TMEM41B, SPMIP2, TOX2, IRX3, AGBL2, SPRED1, NIM1K, HPGDS, IRX1, PLA1A, ANKRD20A4P, WARS1, ANKRD20A1, TAL1, ITLN2, LRRTM4, DUOX1, PRAM1, DNAJC5B, PLD3, PRF1, TPPP, SLC35A1,
SELENOS, ODAD2, ID1, HDAC7, REV1, PDGFA, NTNG1, PDE4A, CABLES1, PLA2G1B, SLC12A4, SLC44A2, POFUT4, CLXN, PIH1D2, DOK2, NTM, AOC3, CD151, SHC3, SCEL, FGF14, CACNG6, SLFN11, KCNK3,
BIRC7, DNAH11, HOXA5, SEMA3G, SCTR, DYNLT5, RPS6KA2, IGSF10, MAGEB2, KCNT2, MGAT3, NUDT14, CAPN8, INCA1, MFSD2A, STEAP4, CCDC81, ALOX5AP, CLIC3, TPSAB1, TMEM87A, HLA-G, MYH9, GPC4, KLHL35,
SPEF1, GLIS2, AGTPBP1, MTHFR, NOSTRIN, CLDN6, UACA, PLEKHA1, ZDHHC16, PLPPR1, RGS16, PPM1F, TCP11L2, AWAT2, PARD6B, GAS6, WFDC10B, MAFK, CD302, FGFR4, CLIC5, ALOX5, MMP28, NUTM2A, SPATA6L,
RPGR, LTC4S, SSMEM1, LONRF3, SCGB2B2, TMC2, CCDC39, KLC1, DNAI3, BPIFB1, ERICH3, ZNF620, FAM227A, MINDY4, DOCK9, COL4A4, NODAL, SOX18, CFAP251, TMEM243, MUC1, SLC35E1, ENG, VAMP5, GLIPR2,
C8orf58, FZD8, TBX5, COLEC12, MID1IP1, OMG, MYBPHL, FAM81B, RIPPLY3, CD300LF, PDXK, NHERF2, UNC13D, SLC5A2, TTC21A, CCBE1, PDCL, SLC6A16, CCL23, ST6GALNAC5, TAC4, AHSG, FOXS1, UGT2B4, ADAM29,
RGS3, LMO3

Low expression (91):
DIPK1C RASGEF1C MRPL37 CIDEC TIMM9 ABCB4 BCL2L10 SFXN4 AKAP19 ITPKA ZC3H8 TWNK OPA1 CMAS EXOSC5 TXNL1 ANKRD7 CASKIN1 MRM3 FAM162A MRPS2 RPL3L NPM3 STOML2 SFXN1
UQCRC2 MYH7 PRDX2 FAM131C ONECUT2 ETNPPL C1QBP TTYH1 BDH1 PAICS OR51E1 PPIF SLC28A1 OLA1 VSX1 DRG1 MRPL3 PKD2L2 PPP2R2C PRSS3 UBE2R2 DIRAS1 MYL2 DCX METAP1D
MRPL12 TMEM117 NME1-NME2 SALL1 MRPS33 TLL2 TYMSOS KCNJ13 TAFA2 GAPDH UNG SLC25A48 SYNJ2 LRPPRC RALYL PPAT NOXO1 UQCC2 MEGF10 SMIM24 THNSL1 EIF3A UQCRH PLAC8L1 SLIRP
ATIC RALGPS2 TOMM70 FKBP3 MMACHC RPF2 ZNF556 SORCS1 PMPCB HSPA9 ATP5F1C AFG3L2 NAA30 ST8SIA2 GATM DHTKD1
